angioblast cell migration from lateral mesoderm to midline
Danio rerio, Gene Ontology annotations

The directed movement of angioblasts from the lateral mesoderm to the midline which occurs as part of the formation of the early midline vasculature.

Identifier: GO:0035479
Parent terms: is a angioblast cell migration
Aspect: biological process
Evidence codes: IEA electronic annotation; IGI genetic interaction; IMP mutant phenotype

Genes annotated directly (9):
- apela (apelin receptor early endogenous ligand): acts upstream of or within, IGI with apln PMID:26017639; IMP PMID:26017639
- apln (apelin): acts upstream of or within, IGI with apela PMID:26017639
- aplnra (apelin receptor a): acts upstream of or within, IGI with aplnrb PMID:26017639; IMP PMID:26017639 | involved in, IEA
- aplnrb (apelin receptor b): acts upstream of or within, IGI with aplnra PMID:26017639; IMP PMID:26017639 | involved in, IEA
- ecscr (endothelial cell surface expressed chemotaxis and apoptosis regulator): acts upstream of or within, IMP PMID:20086248
- myo6a (myosin VIa): acts upstream of or within, IMP PMID:20434959
- sec14l8 (SEC14-like lipid binding 8): acts upstream of or within positive effect, IMP (part of vasculature development) PMID:30962435
- smo (smoothened, frizzled class receptor): acts upstream of or within, IMP PMID:20193674
- vegfaa (vascular endothelial growth factor Aa): acts upstream of or within, IMP PMID:11861480
